Disease: progressive myoclonus epilepsy 7
Species: Homo sapiens
Database: Rat Genome Database disease ontology annotations
Description: A progressive myoclonus epilepsy characterized by onset of severe progressive myoclonus and infrequent tonic-clonic seizures in the first or second decades of life that has material basis in heterozygous mutation in the KCNC1 gene on chromosome 11p15.1.
Identifier: DOID:0111447
Synonyms: EPM7; KCNC1-related condition; KCNC1-RELATED DISORDER; MEAK; myoclonus epilepsy and ataxia due to potassium channel mutation; PME type 7
Parent terms: is a autosomal dominant disease; is a progressive myoclonus epilepsy
Evidence codes: IAGP association of genotype and phenotype; ISS sequence or structural similarity

Genes annotated directly (1):
- KCNC1 (potassium voltage-gated channel subfamily C member 1): IAGP from ClinVar; IAGP from OMIM; IAGP from ClinVar PMID:17576681; 7 more
